Organism: Mus musculus
Source: Gene Ontology annotations
Aspect: molecular function
Evidence codes: ISS sequence or structural similarity

Genes annotated directly (1):
- Eif2s3x (eukaryotic translation initiation factor 2, subunit 3, structural gene X-linked): enables, ISS

GO term: methionyl-initiator methionine tRNA binding
Binding to methionine-initiator methionine tRNA.
Identifier: GO:1990856
Parent terms: is a tRNA binding
